# regulation of protein stability

Organism: Schizosaccharomyces pombe
Source: Gene Ontology annotations
Aspect: biological process
Evidence codes: IBA biological aspect of ancestor

Any process that affects the structure and integrity of a protein, altering the likelihood of its degradation or aggregation.

Genes annotated directly: involved in, IBA (12):
- ubp1 (ubiquitin hydrolase Ubp1)
- ubp11 (ubiquitin hydrolase Ubp11)
- ubp12 (CSN-associated deubiquitinating enzyme Ubp12)
- ubp14 (ubiquitin hydrolase Ubp14)
- ubp15 (ubiquitin hydrolase Ubp15)
- ubp16 (ubiquitin hydrolase Ubp16)
- ubp3 (ubiquitin hydrolase Ubp3)
- ubp4 (ubiquitin hydrolase Ubp4)
- ubp5 (ubiquitin hydrolase Ubp5)
- ubp7 (ubiquitin hydrolase Ubp7)
- ubp8 (SAGA complex ubiquitin Ubp8)
- ubp9 (ubiquitin hydrolase Ubp9)

Further genes annotated to more specific terms (5):
bag102 csn1 cdc37 bag101 hsp90

Identifier: GO:0031647
Parent terms: is a regulation of biological quality
Child terms with annotated genes: protein stabilization (5)
